Organism: Aspergillus nidulans FGSC A4
Source: Gene Ontology annotations
Aspect: biological process
Evidence codes: IEA electronic annotation

Genes annotated directly: involved in, IEA (32):
- AN10230
- ANIA_00793 (5'-methylthioadenosine/S-adenosylhomocysteine nucleosidase family protein)
- ANIA_01071 (uncharacterized protein)
- ANIA_01580 (uncharacterized protein)
- ANIA_01806 (uncharacterized protein)
- ANIA_03077 (uncharacterized protein)
- ANIA_03283 (5'-methylthioadenosine/S-adenosylhomocysteine nucleosidase family protein)
- ANIA_03340 (uncharacterized protein)
- ANIA_03547 (uncharacterized protein)
- ANIA_03557 (uncharacterized protein)
- ANIA_03881 (uncharacterized protein)
- ANIA_05237 (uncharacterized protein)
- ANIA_06384 (uncharacterized protein)
- ANIA_06490 (purine-nucleoside phosphorylase)
- ANIA_06955 (uncharacterized protein)
- ANIA_07363 (uncharacterized protein)
- ANIA_08019 (Pfs, NACHT and Ankyrin domain protein)
- ANIA_08115 (uncharacterized protein)
- ANIA_08323 (5'-methylthioadenosine/S-adenosylhomocysteine nucleosidase family protein)
- ANIA_08364 (uncharacterized protein)
- ANIA_08388 (uncharacterized protein)
- ANIA_08457 (uncharacterized protein)
- ANIA_08524 (uncharacterized protein)
- ANIA_08533 (uncharacterized protein)
- ANIA_08542 (5'-methylthioadenosine/S-adenosylhomocysteine nucleosidase family protein)
- ANIA_08545 (uncharacterized protein)
- ANIA_08564 (uncharacterized protein)
- ANIA_08611 (5'-methylthioadenosine/S-adenosylhomocysteine nucleosidase family protein)
- ANIA_09426 (uncharacterized protein)
- ANIA_10180 (5'-methylthioadenosine/S-adenosylhomocysteine nucleosidase family protein)
- ANIA_11513 (uncharacterized protein)
- ANIA_11621 (uncharacterized protein)

Further genes annotated to more specific terms (16):
- adi1
- ANIA_00662 (putative adenosine deaminase)
- ANIA_01115
- ANIA_01263 (adenosylhomocysteinase)
- ANIA_01498 (putative bis(5'-nucleosyl)-tetraphosphatase)
- ANIA_02272 (adenosine kinase)
- ANIA_02410 (translation initiation factor eIF-2B subunit family protein)
- ANIA_02494 (uncharacterized protein)
- ANIA_04591 (phosphoribomutase PRM15)
- ANIA_04772 (uncharacterized protein)
- ANIA_05492 (putative CECR1 family adenosine deaminase)
- ANIA_05884 (orotate phosphoribosyltransferase pyrF)
- ANIA_11146 (cytidine deaminase)
- isn1 (IMP 5'-nucleotidase)
- mde1 (methylthioribulose 1-phosphate dehydratase MDE1)
- mri1

GO term: nucleoside metabolic process
The chemical reactions and pathways involving a nucleoside, a nucleobase linked to either beta-D-ribofuranose (a ribonucleoside) or 2-deoxy-beta-D-ribofuranose, (a deoxyribonucleoside), e.g. adenosine, guanosine, inosine, cytidine, uridine and deoxyadenosine, deoxyguanosine, deoxycytidine and thymidine (= deoxythymidine).
Identifier: GO:0009116
Synonyms: nucleoside metabolism
Parent terms: is a nucleobase-containing small molecule metabolic process; is a carbohydrate derivative metabolic process
Child terms with annotated genes: pyrimidine nucleoside metabolic process (3); ribonucleoside metabolic process (16); 2'-deoxyribonucleoside metabolic process (3); nucleoside biosynthetic process (8); nucleoside catabolic process (8); purine nucleoside metabolic process (14)
